Organism: Canis lupus familiaris
Source: Gene Ontology annotations
Aspect: biological process
Evidence codes: IEA electronic annotation

Genes annotated directly (1):
- PC (pyruvate carboxylase): involved in, IEA

GO term: viral RNA genome packaging
The packaging of viral RNA (single-stranded or double-stranded) into a nucleocapsid.
Identifier: GO:0019074
Parent terms: is a viral genome packaging
